GOBP_REGULATION_OF_TRANSMEMBRANE_RECEPTOR_PROTEIN_SERINE_THREONINE_KINASE_SIGNALING_PATHWAY
Homo sapiens, MSigDB 2026.2.Hs, GO biological process

regulation of transmembrane receptor protein serine/threonine kinase signaling pathway

Exact source: GO:0090092

Members (296):
EMILIN1, MIRLET7G, BMP2, GDF15, NCLN, ADISSP, MIR15B, SMAD4, SPRY1, USP15, KIAA0319, MIR21, NOMO1, SKP1, SMAD2, CD109, NODAL, NOTCH1, DKK3, MIR498, GREM2, MIR302C, SPRED2, INHA, INHBA,
MIR19B1, SULF1, PARP1, HSP90AB1, WFIKKN1, TGFBR2, ACVR2B, CDH5, BRMS1L, MIR424, TSC22D1, GDF6, HDAC1, NRROS, NKX2-1, MIR373, SMURF1, SMAD6, ZEB2, STUB1, NUMA1, MIR26B, SPRED1, ACVRL1, SOX11,
LRRC32, OGT, FLCN, MIR140, GATA4, GDF3, ACVR1, NUP93, ADAM17, ACVR1B, LATS1, EP300, GDF11, MIR490, MIR497, MIR199B, SOST, SAP30L, SOSTDC1, ARID4B, DAND5, NOG, SNW1, CEP128, GDF7,
ING2, IL17F, MIR27B, LEMD3, TGFBR3L, SCUBE3, MIR520C, RBX1, CDKN2B, EID2, ZNF451, DLX1, MIRLET7B, SMAD7, SINHCAF, SHH, MIR483, BMP6, MIR130A, INTS9, HIPK2, CREBBP, MIR23A, GPR155, BRMS1,
ITGA3, UBE2D3, SNX25, MIRLET7F1, TMEM53, MIR210, BMP10, CCN1, GIPC1, SLC2A10, FOXD1, CHRD, CHRDL1, RBBP4, SUDS3, SKI, IL17RD, SPRY2, MTMR4, MIR26A1, ZNF423, GLG1, SPART, LRP2, FKBP8,
STK11, PSG9, MIR145, BCL9L, IGSF1, LDLRAD4, TWSG1, ARK2C, ERFE, MIR93, SNX6, CCN3, WFIKKN2, BAMBI, BMP5, SFRP4, SMAD5-AS1, STRAP, MIR27A, NOMO3, CDH3, XIAP, TET1, MIR146A, CRKL,
PMEPA1, MICOS10-NBL1, NREP, MIR106A, ZNF703, PIN1, NGLY1, TTK, BMP4, TGFB2, MIRLET7A1, PPP1R8, SKIL, MIR199A1, HSPA1A, MIR885, GOT1, VWC2L, MIR100, JAK2, UBE2O, ENG, BMP7, ZBTB7A, TGFB1,
ACVR2A, PRMT1, MIR181A2, HTRA3, KDR, BMPR2, ELAPOR2, PPARG, CITED1, CER1, MIR205, OVOL2, MIR9-1, KCP, CAV1, PDPK1, SKOR2, FAM89B, CDKN1C, CILP, VEPH1, UBE2D1, THBS1, MIR20A, PALS1,
CRIM1, FBN1, MIR361, CUL1, TBX20, FKBP1A, MIR30B, MIR323A, HES5, WNT1, PPM1A, TGFBR1, MIR376C, PRDM16, RBPMS2, CSNK2B, RBPJ, LATS2, SMURF2, MIR125B1, LRP1, MIR29B1, MEN1, BMPR1A, MIR214,
ASPN, VWC2, MIR372, ILK, FERMT1, GREM1, RNF111, GDF5, TGFB3, SDCBP, SMAD3, BMPER, TRIM33, GLCE, MIR98, MIR195, PCSK6, SPRED3, PBLD, MIR18A, XBP1, ING1, SH2B1, FSTL3, CRB2,
LRG1, CIDEA, SORL1, HFE, DAB2, HTRA4, SAP30, SIRT1, ARID4A, TGFBR3, TNFAIP6, ATOH8, FBXL15, GDF1, PPARA, FST, FOLR1, CHRDL2, MIR142, TGFB1I1, ADAMTSL2, MIR101-1, MIR19A, AMH, MAGI2,
SAP130, FBN2, MYOCD, SIN3A, DACT2, CITED2, DKK1, MIR342, RBBP7, MIR204, NBL1, GDF2, MIR302B, HDAC2, UCMA, SKOR1, MIR17, VASN, TFAP2B, PEG10, LTBP4
